Organism: Xenopus laevis
Source: Gene Ontology annotations
Aspect: molecular function
Evidence codes: IEA electronic annotation

Genes annotated directly (2):
- ptafr.L: enables, IEA
- ptafr.S: enables, IEA

GO term: platelet activating factor receptor activity
Combining with platelet activating factor to initiate a change in cell activity.
Identifier: GO:0004992
Synonyms: PAF receptor activity
Parent terms: is a G protein-coupled receptor activity
